# UDP biosynthetic process

Organism: Bos taurus
Source: Gene Ontology annotations
Aspect: biological process
Evidence codes: IBA biological aspect of ancestor; IEA electronic annotation

The chemical reactions and pathways resulting in the formation of UDP, uridine (5'-)diphosphate.

Genes annotated directly (3):
- CMPK1 (cytidine/uridine monophosphate kinase 1): involved in, IBA
- AK9 (adenylate kinase 9): involved in, IBA
- DHODH (dihydroorotate dehydrogenase (quinone)): involved in, IEA

Identifier: GO:0006225
Synonyms: UDP anabolism; UDP biosynthesis; UDP formation; UDP synthesis
Parent terms: is a pyrimidine ribonucleoside diphosphate biosynthetic process; is a pyrimidine ribonucleotide biosynthetic process; is a UDP metabolic process
